Organism: Homo sapiens
Source: Harmonizome dataset COMPARTMENTS Text-mining Protein Localization Evidence Scores
Set type: cellular component
Association: protein-cellular component associations from automated text-mining of biomedical literature
Measurement: association by text-mining

Genes (29):
- CSNK2B (casein kinase 2 beta)
- CTSD (cathepsin D)
- RNASEH2A (ribonuclease H2 subunit A)
- CTSZ (cathepsin Z)
- HTR2C (5-hydroxytryptamine receptor 2C)
- ACP3 (acid phosphatase 3)
- IDH1 (isocitrate dehydrogenase (NADP(+)) 1)
- DHRS2 (dehydrogenase/reductase 2)
- CTSB (cathepsin B)
- LGALS3BP (galectin 3 binding protein)
- PAH (phenylalanine hydroxylase)
- PYCR1 (pyrroline-5-carboxylate reductase 1)
- IDH2 (isocitrate dehydrogenase (NADP(+)) 2)
- ZP2 (zona pellucida glycoprotein 2)
- MCOLN1 (mucolipin TRP cation channel 1)
- LDB3 (LIM domain binding 3)
- ANXA7 (annexin A7)
- SHMT1 (serine hydroxymethyltransferase 1)
- FSHR (follicle stimulating hormone receptor)
- FTL (ferritin light chain)
- ADSL (adenylosuccinate lyase)
- FTH1 (ferritin heavy chain 1)
- TPH1 (tryptophan hydroxylase 1)
- NR5A1 (nuclear receptor subfamily 5 group A member 1)
- HMGA2 (high mobility group AT-hook 2)
- NDUFAB1 (NADH:ubiquinone oxidoreductase subunit AB1)
- DNASE1 (deoxyribonuclease 1)
- ALB (albumin)
- RNASE1 (ribonuclease A family member 1, pancreatic)

Set: yolk granule
Discrete structures that partition the water-insoluble portion of the yolk of oocytes and ova, which may or may not be membrane enclosed. (Gene Ontology, GO_0042718)
